Transcription factor: ZNF253 (zinc finger protein 253)
Species: Homo sapiens
Database: ChEA3 tissue library, osteoblast
Content: genes co-expressed with the factor in samples of this tissue

Co-expressed genes (300):
GTPBP8, GTPBP10, SMIM8, YAF2, LYRM1, UTP23, DNAJC15, LCN15, PHF14, CIBAR1, SMIM19, CRIPT, SUB1, SPAG16, GEMIN2, RWDD1, MAK16, IMMP1L, BBIP1, DRC9, ERCC8, RPF2, VCF2, PPP2R3C, SREK1IP1,
EIF3E, MNAT1, IFTAP, ZNF283, C9orf152, RP11-641C17.4, SLC25A53, RP11-229P13.2, CSKMT, DBIL5P, IGHVII-28-2, ZC3H15, ZNF585A, STPG4, WNT4, ITIH1, CEACAM8, C16orf54, PDCD10, SERF1A, DNAJC19, MRPL50, ANAPC10, CTD-2026D20.3, GTF2H5,
ARL9, RP11-38O23.4, SLC25A33, B3GALT1, CTC-422A18.1, H3C8, MTND2P8, SUGT1, ZNF2, PAX6, MRPS30, DHRS4L1, RPS27P25, VSTM1, LIAS, RP11-106D4.3, KRABD5, OR5BD1P, AC125634.1, RPL7P61, KLK2, TATDN3, RP11-210H10__A.1, ERN2, RPL23AP36,
THAP5, NDUFAF4, RP11-212F11.1, KBTBD6, TATDN1, STRBP, TXNDC9, LINC02694, LRAT, RP11-398J16.1, GCNT1P5, RPL22L1, PRAMEF33, RP11-299L17.1, AC009506.2, ASF1A, RP11-395C17.1, PIGFP2, NPM1P11, PRR34, DCLRE1C, TEX101, POU2F3, OR7E156P, H1-3,
ZNF684, TAAR4P, PROP1, MTND2P12, EAF2, ZFAND1, WDR89, DNAAF2, OR4F17, BCAS2, SMC1B, ZNF480, DNAJC21, ARIH2OS, KGD4, WNT10A, C1orf50, ARL14EP, COX11, NECAB1, SLC16A1P1, IGLV2-23, PUS3, RBIS, FCAMR,
ZNF3, HIKESHI, EIF2A, NSA2, CWF19L2, DSCR4, RP5-1107A17.2, ETFRF1, TRPM6, HMGB1P17, MTIF3, RPF2P1, OR1E3, RP11-693I21.1, RPL19P18, RP11-62C3.10, CCDC152, ZCRB1, EEF1E1, KCNE2, CTD-3236F5.1, IGKV1D-17, C7orf33, RP3-499B10.3, OR1D3P,
C1orf185, DPPA2, SERPINA2, RP1-59B16.1, CTD-2062F14.2, RP4-539M6.18, PDE6C, MAP3K13, NPM1P30, AMMECR1LP1, LSM8, TSGA13, UGT2B27P, MORN2, KRT26, CCDC148, PPCS, GSTA9P, OTOP2, RP11-583F24.3, ETNPPL, CCNB2P1, RP3-344J20.3, CRYBA1, MEIG1,
RPSAP67, RP3-425P12.4, PRAP1, TUBB8P4, CEP20, RP11-380D15.2, NF1P5, FAM204A, TYW3, DCTN6, AC010150.1, IGFL1, GTF2F2, METTL5, QRSL1, LMX1A, MCTS1, HMGN2P31, TEX47, SPIB, CMC4, MAGOHB, TBPL1, CTD-2290P7.1, MAGEA9B,
KRTAP10-2, RPL31P61, AC004022.8, SATL1, ZNG1B, OR5M13P, ZNF66, GSG1L2, PRSS29P, PKP4P1, REM2, AIMP1, SSX2, RPS26P45, NPM1P10, OR2T35, SIGLEC22P, HNRNPA1P3, C3orf49, RP11-358D17.1, KIAA1210, KRTAP4-4, OR1I1, RP11-521C20.1, LURAP1,
RP11-432M8.9, PTS, RGS9, RNF19BPY, CTD-2396E7.7, LL22NC03-88E1.17, TLCD5, NANOGP1, RAB13, SV2C, ZNF599, RP11-759A9.2, PSMA3, RP11-690D19.1, OR2W5, OR7A15P, RAB28P1, ABCG5, CTD-2014B16.1, GNG10, NDUFB5, MRPL42, DOCK8-AS1, RPS23P6, IGHV1-3,
BCL9P1, ADAM2, CASP6, RP11-107P7.6, SF3B6, UBE2WP1, TMPRSS11E, C5orf63, RP5-1128N12.2, RP11-496B10.1, SLC22A10, TRAJ16, MTCO3P20, RP11-247I13.6, RPL7, IGLV6-57, RP1-296G17.3, ZNF965P, OR51A8P, MCMDC2, CTD-2037K23.1, TRAJ42, TOPAZ1, OSBPL9P4, AC006326.3,
CKS1BP7, TRIM60, GC, CYP4F44P, NPHP1, RP11-515C16.1, UGT2B28, GOLGA5P1, RP11-630H24.3, SOX14, BCRP6, DUXAP3, RP11-507F16.1, TRAPPC2P7, AC009892.2, AC079907.1, AC138623.1, KRT18P43, RBMY1F, RP11-104D21.2, RP11-10F11.3, RP11-191L9.5, RP11-393B14.2, RP11-488I4.2, RP11-812E19.13
